Organism: Homo sapiens
Source: Probes & Drugs

Targets (8):
- PTPN6 (protein tyrosine phosphatase non-receptor type 6): biochemical pActivity 4.39
- PTPN1 (protein tyrosine phosphatase non-receptor type 1): biochemical pActivity 4.21
- INPPL1 (inositol polyphosphate phosphatase like 1): biochemical pActivity 4.42
- PTPN11 (protein tyrosine phosphatase non-receptor type 11): biochemical pActivity 4.77
- ESR1 (estrogen receptor 1): biochemical pActivity 5.69
- KDR (kinase insert domain receptor): biochemical pActivity 4.71
- DRD1 (dopamine receptor D1): biochemical pActivity 4.59
- ADORA3 (adenosine A3 receptor): biochemical pActivity 5.11

Compound: ESTRAMUSTINE PHOSPHATE
